# temporal arteritis

Organism: Homo sapiens
Source: Rat Genome Database disease ontology annotations
Evidence codes: IAGP association of genotype and phenotype; IDA direct assay; IEP expression pattern

A central nervous system vasculitis that is characterized by inflammation of the lining of arteries, often arteries in the head.

Genes annotated directly (23):
- CSF2 (colony stimulating factor 2): IEP PMID:9844760
- IL4 (interleukin 4): IAGP PMID:15570643
- IL21R (interleukin 21 receptor): IDA PMID:22147555
- CRP (C-reactive protein): IEP PMID:15206651
- MFGE8 (milk fat globule EGF and factor V/VIII domain containing): IDA PMID:11748647
- IL17A (interleukin 17A): severity, IEP PMID:22993227 | susceptibility, IAGP PMID:24919468
- ELN (elastin): IDA PMID:9101501
- CHI3L1 (chitinase 3 like 1): IEP PMID:10616010
- CCL2 (C-C motif chemokine ligand 2): IAGP PMID:15742444
- FCGR2A (Fc gamma receptor IIa): IAGP PMID:16846526
- IFNG (interferon gamma): severity, IAGP PMID:15675129
- MMP9 (matrix metallopeptidase 9): IAGP PMID:18512818; IDA PMID:17502363; IEP PMID:15998676; 1 more
- IL18 (interleukin 18): IAGP PMID:20331879
- DLL1 (delta like canonical Notch ligand 1): IEP PMID:21220737
- MYH11 (myosin heavy chain 11): IAGP from ClinVar PMID:25741868
- PTPN22 (protein tyrosine phosphatase non-receptor type 22): IAGP PMID:23946333
- TLR4 (toll like receptor 4): susceptibility, IAGP PMID:19531762
- MBL2 (mannose binding lectin 2): IAGP PMID:12375325
- JAG1 (jagged canonical Notch ligand 1): IEP PMID:21220737
- FCGR3A (Fc gamma receptor IIIa): IAGP PMID:16846526
- MMP2 (matrix metallopeptidase 2): IDA PMID:17502363
- HLA-DRB1 (major histocompatibility complex, class II, DR beta 1): IAGP PMID:16846526 | onset, IAGP PMID:20064872
- FBN1 (fibrillin 1): IAGP from ClinVar PMID:25741868

Shown not to apply (5):
- CRH (corticotropin releasing hormone): no association, IAGP PMID:12051390
- TLR4 : no association, IAGP PMID:21586524
- IL18 : no association, IAGP PMID:20331879
- PTPN22 : no association, IAGP PMID:16078327
- MMP9 : no association, IAGP PMID:18512818

Identifier: DOID:13375
Synonyms: cranial arteritis; giant cell aortic arteritis; giant cell aortitis; Giant Cell Aortitis, Horton's; Giant Cell Arteritis; Horton's Disease
Parent terms: is a autoimmune disease of central nervous system; is a autoimmune disease of cardiovascular system; is a central nervous system vasculitis; is a primary immunodeficiency disease; is a Arteritis; is a vascular skin disease
